microRNA set: RPS6KA3
Species: Homo sapiens
Database: miEAA, NPInter precursor

microRNAs (2):
hsa-mir-320a hsa-mir-1296
